Enlarged Lymph Nodes MP:0000702
Mus musculus, Enrichr library MGI Mammalian Phenotype Level 4 2024

Set type: genes associated with a phenotype
Resource: http://www.informatics.jax.org/

Genes (370):
Msmb, Ptpn22, Reln, Rnf208, Spred1, Tbxa2r, Cngb3, Nnat, Dsp, Il2ra, Katnal1, Epha2, Tnfaip3, Acvr1b, Pebp1, Lrrtm2, Myc, Nol3, Mcl1, Akap13, Esr2, Pak5, Trim33, Satb2, Gsdmc, Cxcr2,
Ggh, Gpr155, Ppl, Rhag, Ppp2r5a, Fgf3, Coro1a, Krt28, Fubp1, Pdcd6ip, Proser2, Iglon5, Metrn, Jun, Mllt10, Ano6, Paxx, Osbp, Sox21, Ptgis, Mgrn1, Esrp2, Ywhaz, Skida1, Nfatc2,
Pcdha2, Nt5c3, Cox19, Ctps1, Gls2, Mfap4, Luc7l, Tnfsf12, Adnp2, Hgsnat, Cd200, Ap4e1, Amelx, Cdkn1a, Ppp4r3b, Cbl, Hook2, Cdkn2c, Gnl2, Msto1, Aspscr1, Glyr1, Slc22a7, B3gnt5, Pkp3,
Mcm4, Btf3, CYP2D6, Phf20l1, Rel, Mfsd1, Rasgrp1, Wdr62, Atl3, Ank1, Mrpl12, Cacnb4, Ano2, Ablim3, B4galt5, Macroh2a2, Sec24b, Btc, Tppp3, Rlim, Smad3, Mboat2, Tmem209, Parva, Zfp91,
Gmppa, Gsdma, Ubtf, Golt1b, Fkbp11, Trim21, Cyld, Ulk3, Foxo3, Lat, Rnf135, Cdca7l, Polr1b, Ncf1, Plcb1, Ptprcap, Hmbox1, Cxcl1, Tns2, Irf4, Plcd1, Tmem237, SLC52A1, Slc17a8, Tcaf2,
Zfp354a, Chst2, Nfkb2, Clasp1, Nlrp3, Syngr1, Cebpe, Tmem74, Polrmt, Hmox1, Dip2c, Naa10, Naa25, Foxc2, Nos3, C1qtnf1, Gapvd1, Impact, Morc4, TP63, Man2b2, Cebpb, Abcb9, Cobll1, Fcgr2b,
Sufu, Plppr5, Polr3a, Nucks1, Ctsl, Zfand6, Tceal3, Sfmbt2, THUMPD3-AS1, Stim1, Lsm8, Art1, Tnk2, Nfkbiz, Tnip1, Clcnka, Lbr, Mmp2, Zfp36, Lpin2, Sh3bp2, Edc3, 6430548M08Rik, Prkcd, Slc2a5,
Inpp5d, Bst2, Mmachc, Zcwpw1, Angpt2, Npas2, Phactr1, Dusp16, Lyn, Col26a1, Kcnab2, Fzd9, Nmnat2, Ppp2r2d, Prkch, Slitrk5, Nhlh1, Traf7, Stag1, Thnsl2, Asah1, Col6a3, Csmd3, Eppin, Rassf5,
Nek2, Abhd17c, Alad, Hook1, Tle4, Alkbh1, Afdn, Pdk2, Clptm1, Gsg1l, Pepd, Krt27, Fbxo25, Arhgef6, Aloxe3, Fabp2, Abce1, G6pdx, Dync1li1, Cyp27b1, Mbd2, Arhgap10, Wdfy3, Naa38, Tedc1,
Tgfb1, Plekha5, Sox14, Brap, Foxp3, Cd247, Def6, Mink1, Mefv, Ptp4a2, Nox4, Ampd1, Abca5, Irf3, Drgx, Mtap, Ppfibp2, Ptprz1, Yy2, Pik3c2a, Chsy1, Cadps2, Nat8, Crlf2, Tm9sf2,
Nfkb1, Chuk, Ptpn2, Jak3, Slc6a6, Mical2, Ccnb1ip1, Slc29a3, Hsf2bp, Vamp4, Tmem116, Lmod3, Kcnmb4, Hk3, Sugp1, Fkbp4, Pdia6, C9orf72, C2ORF88, Gp2, Zc3h12a, Ikzf1, Guca2a, C1ORF21, Col9a3,
Angptl3, Pmm2, Dach2, Atp1a1, Ube4a, Duox2, Rnpepl1, Serpine1, Pck2, Fasl, Rac1, Kat8, Tdp1, Tgfb3, Il2rb, Golph3, Scarb2, Tnfrsf13b, Gnptab, HLA-DQA1, Trak2, D630045J12Rik, Gramd2a, Hprt1, Cecr2,
Armcx1, Padi4, Rpl12, Stat1, Fsd2, Ung, Fgf20, Cand1, Slc38a7, Pcdhb6, Itgb2, Spop, Ca6, Peli1, Cpxm1, Adamtsl3, Fas, Sall3, Gtpbp2, Rbm22, Gpcpd1, Inmt, Trp53inp2, Ddx46, Carmil3,
Irf8, Trex1, Plg, Foxr1, Muc2, Dnai2, Pld4, Il2, Spred2, Aass, Cndp2, Pdlim7, Mgat2, Pabir2, Ebf1, Bcl2, Erlec1, Rsad1, Gpc1, Zfp503, Phrf1, Cpq, Nfe2l2, Me1, Eya2,
Zbtb46, Ddost, Paip1, Fat3, Sult1a1, Alg6, Ppp2r5c, Mark2, Rab11fip2, Spred3, Skic8, MIR146A, Chd2, Ifi44, Tomm6, Cntn5, Pla2g5, Ptprc, Sh2b3
